PD231529
Homo sapiens, Probes & Drugs

Targets (16):
- UBA2 (ubiquitin like modifier activating enzyme 2): biochemical pActivity 5.14
- SAE1 (SUMO1 activating enzyme subunit 1): biochemical pActivity 5.14
- HSD17B10 (hydroxysteroid 17-beta dehydrogenase 10): biochemical pActivity 5.5
- GLA (galactosidase alpha): biochemical pActivity 4.3
- MAPT (microtubule associated protein tau): biochemical pActivity 4.85
- KDM4E (lysine demethylase 4E): biochemical pActivity 4.85
- CASP7 (caspase 7): biochemical pActivity 5.6
- CASP1 (caspase 1): biochemical pActivity 5.8
- HPGD (15-hydroxyprostaglandin dehydrogenase): biochemical pActivity 5.1
- RECQL (RecQ like helicase): biochemical pActivity 4.85
- RUNX1 (RUNX family transcription factor 1): biochemical pActivity 5.29
- POLB (DNA polymerase beta): biochemical pActivity 4.05
- CBFB (core-binding factor subunit beta): biochemical pActivity 5.29
- GAA (alpha glucosidase): biochemical pActivity 4.95
- HTT (huntingtin): biochemical pActivity 4.8
- ALDH1A1 (aldehyde dehydrogenase 1 family member A1): biochemical pActivity 5.5
